Organism: Homo sapiens
Source: miEAA, HMDD precursor

microRNAs (11):
hsa-mir-145 hsa-mir-200b hsa-mir-200c hsa-mir-769 hsa-mir-19b-1 hsa-mir-141 hsa-mir-448 hsa-mir-200a hsa-mir-362 hsa-mir-21 hsa-mir-429

microRNA set: Aneurysm
